Organism: Rattus norvegicus
Source: Gene Ontology annotations
Aspect: cellular component
Evidence codes: ISO sequence orthology

Genes annotated directly: part of, ISO (5):
Nxf1, Nxf2, Nxf3, Nxt1, Nxt2

GO term: nuclear RNA export factor complex
A protein complex that contains two proteins (know in several organisms, including Drosophila, as NXF1 and NXF2) and is required for the export of the majority of mRNAs from the nucleus to the cytoplasm; localized in the nucleoplasm and at both the nucleoplasmic and cytoplasmic faces of the nuclear pore complex; shuttles between the nucleus and the cytoplasm.
Identifier: GO:0042272
Synonyms: Mex67-Mtr2 complex; NXF1-NXT1 complex; TAP-p15 complex
Parent terms: is a nuclear protein-containing complex
